# PMC9314400-41467 2022 31950 MOESM17 ESM.xlsx-C1EC non-DM DEGs-Unnamed 0 DMPK

Organism: Homo sapiens
Source: Enrichr library Rummagene kinases
Set type: gene sets mined from supplementary tables of open-access papers
Resource: https://rummagene.com/

Genes (350):
JUND, ZFAND5, ZEB2, AVPR1A, GLYR1, RALY, NACA, HSPA8, FLNC, SLC38A2, FRZB, HEXIM1, VASP, CD151, HSPG2, EEF1B2, PDLIM7, LRRC17, ACTA2, FOXF2, COX4I2, FILIP1L, HES1, TBX3, WSB1,
NINJ1, CITED2, COL18A1, MGLL, COPRS, LGI4, CYTIP, PRUNE2, MT2A, CASQ2, LUZP1, POLR2J2, ARGLU1, PSAP, FBXL3, ACTG2, CSNK1A1, DST, ST6GALNAC6, GLUL, PPP1R14A, FTL, SESTD1, JUN, RTN1,
GUCY1B1, CEBPD, MFAP4, TULP4, TPM2, COL4A1, DYNLT1, PDIA3, CNN1, MRAP2, CFL2, CCDC3, IGFBP6, SRRM2, RERGL, GLIPR1, PSMD9, TPT1, IER5, NRGN, GADD45B, TRDN, CCN2, MNDA, S100A6,
LGALS3BP, MGP, TOMM7, CRELD1, LDOC1, KLF6, CRYAB, JUNB, FAU, TIMP2, CCND2, GUCY1A1, SIRAL2, PCBP2, LBH, CLTB, SRSF7, SOST, HSPB1, BBX, AHI1, NFKBIA, NT5DC2, PPP2R2B, MT1X,
MRPS6, CFD, RERG, RAB31, APOD, EDIL3, THSD4, FABP3, PKM, MYLK, DEPP1, SPARCL1, SARAF, IER2, UBE2B, ITGB1, NUCB1, C1QTNF1, ALDH2, ISYNA1, EFEMP2, PINK1, ITM2B, SLC4A7, KLF2,
CSRP2, ZFP36, HLA-DRA, FSTL1, KCNA5, CALD1, DSTN, COL4A2, PCP4, TPPP3, ARL6IP4, CCNL1, CCDC71L, FLNA, PAM, DPT, PYHIN1, OSTN, BCL6, APP, FN1, FUS, MAFB, TIPARP, SULF1,
TSC22D3, GADD45G, RSU1, PCSK7, APOE, GYPC, SMTN, COXFA4L2, GADD45A, CPQ, EMP2, TM2D1, ADGRA2, COL6A2, SCARA3, ENTPD1, B2M, PLPP1, CTSD, RRAGA, CPM, PPDPF, ANXA4, PTP4A3, PDGFA,
TNC, RHOB, LTBP3, SLC7A2, RARRES2, RGS7BP, SESN3, FDFT1, ANGPT1, PIK3R1, DHRS7, RTN4, ECRG4, PLN, BEX3, MYL9, CCPG1, DDIT4, GPX3, TMEM47, GABARAPL3, ARHGDIB, RBM3, MINDY2, SNURF,
LPP, FOXC2, COL4A6, NCAM1, YWHAZ, IER5L, PPP2R1A, LY6E, UTRN, FHL1, PPP1R15A, TINAGL1, ZBTB16, CHCHD2P9, TPD52L1, NKTR, NTN4, MFGE8, AKAP13, PGF, COMT, BTG1, CFH, VIM, SVIL,
SLX9, FBLN1, RGCC, PTMA, PHLDA2, HSPB6, UQCRFS1P1, KCNAB1, LRRFIP2, MYOC, SORBS2, POLR2J3, SNRPN, KANK1, EEF1D, SDHC, CD81, ABI3BP, EMILIN1, DCN, YPEL3, MYOZ1, RGS5, HBD, ID3,
TTC17, PLPP3, SLC38A1, SF1, SLIT3, IGFBP5, PRKAR2B, PDLIM3, TSPAN7, UQCRFS1, FBXO32, PFDN5, HBB, SLMAP, FHL2, PTGDS, OLFML3, IGFBP7, FHL5, ACTN1, RRAD, PTN, KCNMB1, SNRPB, FIBIN,
FOXP1, HTRA1, DKK3, TIMP1, POLR2J, WFDC2, CDC37L1, ATPAF1, DES, TPT1P8, CSAD, SOD3, FAM107B, TSC22D1, AOC3, CALU, FOSB, FRMD4B, IGFBP2, ANKRD12, LEPROT, CRLF1, GRN, NLRP1, NR2F2,
TGM2, S100A11, AIF1L, AQP1, HBA1, FOS, ATP6AP2, CCN1, NFKBIZ, GSTK1, CLU, ACAN, SLC22A3, TUBA1A, HBA2, FXR1, S100A4, NPNT, BST2, ISCU, MYL11, SERPING1, STARD4, HSPA5, NPTN,
CSRP1, TACC1, NOTCH3, NOP53, CPE, PPIC, SRSF5, NEXN, ASPH, EGR1, GABARAPL1, PALLD, CHCHD2, PHIP, TMEM59L, RNASEH2C, CLIC4, IGSF8, PGAM2, ARID5B, NME4, KAZN, RHEB, PDK4, HNRNPAB

Study: PMC9314400
